Organism: Homo sapiens
Source: Harmonizome
curated annotations of genes with molecular functions

## CCR10 chemokine receptor binding
Interacting selectively and non-covalently with a CCR10 chemokine receptor. (Gene Ontology, GO_0031735)
Genes: CCL19, CCL25, CXCL13

## N-acetyllactosamine synthase activity
Catalysis of the reaction: UDP-galactose + N-acetyl-D-glucosamine = UDP + N-acetyllactosamine. (Gene Ontology, GO_0003945)
Genes: B4GALT1, B4GALT4

## ribosylnicotinamide kinase activity
Catalysis of the reaction: N-ribosylnicotinamide + ATP = ADP + 2 H(+) + nicotinamide mononucleotide. (Gene Ontology, GO_0050262)
Genes: NMRK1, NMRK2, UPRT

## dolichol kinase activity
Catalysis of the reaction: CTP + dolichol = CDP + dolichyl phosphate. (Gene Ontology, GO_0004168)
Genes: DOLK

## bradykinin receptor binding
Interacting selectively and non-covalently with a bradykinin receptor. (Gene Ontology, GO_0031711)
Genes: ACE, AGTR1

## acyloxyacyl hydrolase activity
Catalysis of the reaction: 3-(acyloxy)acyl group of bacterial toxin = 3-hydroxyacyl group of bacterial toxin + a fatty acid. (Gene Ontology, GO_0050528)
Genes: AOAH

## heparan sulfate N-sulfotransferase activity
Genes: NDST1, NDST2, NDST3, NDST4

## fucose-1-phosphate guanylyltransferase activity
Catalysis of the reaction: beta-L-fucose 1-phosphate + GTP = diphosphate + GDP-L-fucose. (Gene Ontology, GO_0047341)
Genes: FPGT

## choline O-acetyltransferase activity
Catalysis of the reaction: acetyl-CoA + choline = acetylcholine + CoA. (Gene Ontology, GO_0004102)
Genes: SH2D3C

## inositol hexakisphosphate 5-kinase activity
Catalysis of the reaction: ATP + 1D-myo-inositol 1,2,3,4,5,6-hexakisphosphate = ADP + 5-diphospho-1D-myo-inositol (1,2,3,4,6)pentakisphosphate. (Gene Ontology, GO_0000832)
Genes: IP6K2, PPIP5K1, PPIP5K2

## phosphoenolpyruvate carboxykinase activity
Catalysis of the reaction: source of phosphate + oxaloacetate = phosphoenolpyruvate + CO2 + other reaction products. (Gene Ontology, GO_0004611)
Genes: PCK1, PCK2

## dATP diphosphatase activity
Genes: NUDT1

## 1-phosphatidylinositol-5-kinase activity
Genes: PIKFYVE, PIP5K1A, PIP5K1B

## 5-formyltetrahydrofolate cyclo-ligase activity
Genes: ST20-MTHFS

## beta-glucosidase activity
Catalysis of the hydrolysis of terminal, non-reducing beta-D-glucose residues with release of beta-D-glucose. (Gene Ontology, GO_0008422)
Genes: GBA1, GBA2, GBA3, KL, LCT

## thyrotropin-releasing hormone receptor activity
Combining with thyrotropin-releasing hormone to initiate a change in cell activity. (Gene Ontology, GO_0004997)
Genes: TRHR

## interleukin-9 receptor activity
Combining with interleukin-9 and transmitting the signal from one side of the membrane to the other to initiate a change in cell activity. (Gene Ontology, GO_0004919)
Genes: IL9R

## thymidine kinase activity
Catalysis of the reaction: ATP + thymidine = ADP + thymidine 5'-phosphate. (Gene Ontology, GO_0004797)
Genes: TK1, TK2

## natriuretic peptide receptor activity
Combining with a natriuretic peptide and transmitting the signal to initiate a change in cell activity. (Gene Ontology, GO_0016941)
Genes: NPR1, NPRL2, NPRL3

## kynurenine 3-monooxygenase activity
Catalysis of the reaction: L-kynurenine + H(+) + NADPH + O(2) = 3-hydroxy-L-kynurenine + H(2)O + NADP(+). (Gene Ontology, GO_0004502)
Genes: KMO

## cardiolipin hydrolase activity
Catalysis of the hydrolysis of cardiolipin (1,3-bis(3-phosphatidyl)glycerol) to form phosphatidic acid (PA). (Gene Ontology, GO_0035755)
Genes: PLD6

## calcitonin receptor binding
Interacting selectively and non-covalently with a calcitonin receptor. (Gene Ontology, GO_0031716)
Genes: CALCA, CALCB

## interleukin-10 receptor activity
Combining with interleukin-10 and transmitting the signal from one side of the membrane to the other to initiate a change in cell activity. (Gene Ontology, GO_0004920)
Genes: IL10RA, IL10RB

## cyclic nucleotide-activated monoatomic ion channel activity
Genes: KCNA10

## myosin VI binding
Interacting selectively and non-covalently with a class VI myosin. The myosin VI heavy chain has a single IQ motif in the neck and a tail region with a coiled coil domain followed by a unique globular domain, a unique insertion that enables myosin VI to move towards the pointed or minus end of actin filaments. (Gene Ontology, GO_0070853)
Genes: IQGAP3, LMTK2, TOM1

## N-acetylgalactosamine-4-sulfatase activity
Catalysis of the hydrolysis of the 4-sulfate groups of the N-acetyl-D-galactosamine 4-sulfate units of chondroitin sulfate and dermatan sulfate. (Gene Ontology, GO_0003943)
Genes: ANKRD44, GALNS

## fructose:sodium symporter activity
Genes: SLC5A10

## L-glutamine:sodium symporter activity
Genes: SLC38A7

## myosin light chain kinase activity
Catalysis of the reaction: ATP + myosin-light-chain = ADP + myosin-light-chain phosphate. (Gene Ontology, GO_0004687)
Genes: MYLK, MYLK2, MYLK3, MYLK4

## K11-linked deubiquitinase activity
Genes: USP9X


Collection: GO Molecular Function Annotations 2025
